Mitochondrial crista junction
Homo sapiens, Enrichr library Jensen COMPARTMENTS

Set type: proteins located in a subcellular compartment
Resource: http://compartments.jensenlab.org/

Genes (25):
APOO, APOOL, C9orf72, CHCHD3, CHCHD4, CHCHD6, CHURC1, CRLF1, CYCS, DNAJC11, DNAJC19, GFER, GLI2, IMMT, MICOS10, MICOS13, PNMA3, POLG, PPIF, PTPRB, ROMO1, SAMM50, SERAC1, TAFAZZIN, TMEM11
